Gene list: ces1
Organism: Homo sapiens
Source: Harmonizome dataset GeneRIF Biological Term Annotations
Set type: biological term
Association: gene-biological term associations from literature-supported statements describing functions of genes
Measurement: association by literature curation
carboxylesterase 1. This gene encodes a member of the carboxylesterase large family. The family members are responsible for the hydrolysis or transesterification of various xenobiotics, such as cocaine and heroin, and endogenous substrates with ester, thioester, or amide bonds. They may participate in fatty acyl and cholesterol ester metabolism, and may play a role in the blood-brain barrier system. This enzyme is the major liver enzyme and functions in liver drug clearance. Mutations of this gene cause carboxylesterase 1 deficiency. Three transcript variants encoding three different isoforms have been found for this gene. [provided by RefSeq, Jun 2010] (NCBI Entrez Gene Database, 1066)

Genes (5):
- APOE (apolipoprotein E)
- CES1 (carboxylesterase 1)
- CES1P1 (carboxylesterase 1 pseudogene 1)
- CES2 (carboxylesterase 2)
- PON1 (paraoxonase 1)
